# carboxylic acid catabolic process

Organism: Caenorhabditis elegans
Source: Gene Ontology annotations
Aspect: biological process
Evidence codes: IEA electronic annotation

The chemical reactions and pathways resulting in the breakdown of carboxylic acids, any organic acid containing one or more carboxyl (-COOH) groups.

Genes annotated directly: involved in, IEA (4):
acdh-1 acdh-3 B0250.5 hacl-1

Further genes annotated to more specific terms (139):
- aass-1 (Saccharopine dehydrogenase)
- abhd-3.1 (AB hydrolase-1 domain-containing protein)
- abhd-3.2 (AB hydrolase-1 domain-containing protein;Protein abhd-3.2)
- acaa-2 (3-ketoacyl-CoA thiolase, mitochondrial)
- acdh-10 (putative medium-chain specific acyl-CoA dehydrogenase 10, mitochondrial)
- acdh-5 (medium-chain acyl-CoA dehydrogenase)
- acdh-6 (putative acyl-CoA dehydrogenase 6)
- acdh-7 (Medium-chain specific acyl-CoA dehydrogenase, mitochondrial)
- acdh-8 (medium-chain acyl-CoA dehydrogenase)
- acds-10 (Acyl-CoA dehydrogenase family member 11)
- acox-1.1 (Acyl-coenzyme A oxidase acox-1.1)
- acox-1.2 (Acyl-coenzyme A oxidase acox-1.2)
- acox-1.3 (Acyl-coenzyme A oxidase acox-1.3)
- acox-1.4 (Acyl-coenzyme A oxidase acox-1.4)
- acox-1.5 (putative acyl-coenzyme A oxidase acox-1.5)
- acox-1.6 (Acyl-coenzyme A oxidase)
- acox-3 (Acyl-coenzyme A oxidase acox-3)
- afmd-1 (BD-FAE-like domain-containing protein)
- afmd-2 (Abhydrolase_3 domain-containing protein;Alpha/beta hydrolase fold-3 domain-containing protein)
- agxt-1 (Alanine--glyoxylate aminotransferase)
- alh-3 (10-formyltetrahydrofolate dehydrogenase)
- alh-6 (Aldehyde dehydrogenase domain-containing protein;L-glutamate gamma-semialdehyde dehydrogenase)
- alh-7 (Succinate-semialdehyde dehydrogenase, mitochondrial)
- alh-8 (putative methylmalonate-semialdehyde/malonate-semialdehyde dehydrogenase)
- amdh-1 (putative imidazolonepropionase)
- B0272.3 (putative 3-hydroxyacyl-CoA dehydrogenase B0272.3)
- B0272.4 (enoyl-CoA hydratase/isomerase family protein)
- bcat-1 (Branched-chain-amino-acid aminotransferase, cytosolic)
- bckd-1A (2-oxoisovalerate dehydrogenase subunit alpha;2-oxoisovalerate dehydrogenase subunit alpha, mitochondrial)
- bckd-1B (2-oxoisovalerate dehydrogenase subunit beta, mitochondrial)
- C15B12.1 (Putative sarcosine oxidase)
- C15B12.8 (sarcosine oxidasee (formaldehyde-forming))
- C17C3.1 (Acyl-coenzyme A thioesterase 8)
- C17C3.3 (Acyl-coenzyme A thioesterase 8)
- C31H2.4 (Putative protein C31H2.4)
- C32E8.9 (Ethylmalonyl-CoA decarboxylase)
- C32F10.8 (alanine transaminase)
- C37E2.10 (FAR-17a/AIG1-like protein)
- C37E2.2 (FAR-17a/AIG1-like protein)
- C37E2.3 (FAR-17a/AIG1-like protein)
- C37H5.13 (Acetyltransferase;Acyl-coenzyme A thioesterase 8;RRM_2 domain-containing protein)
- cdo-1 (Cysteine dioxygenase 1)
- cpin-1 (Amidohydrolase-related domain-containing protein)
- cpt-1 (carnitine O-palmitoyltransferase)
- cpt-2 (Calponin-homology (CH) domain-containing protein;Choline/carnitine acyltransferase domain-containing protein)
- cTel55X.1 (Androgen-induced gene 1 protein;FAR-17a/AIG1-like protein)
- D2021.4 (Acyl-CoA thioesterase-like C-terminal domain-containing protein;HotDog ACOT-type domain-containing protein)
- daao-1 (D-amino-acid oxidase)
- ddo-1 (D-aspartate oxidase 1;FAD dependent oxidoreductase domain-containing protein)
- ddo-2 (D-aspartate oxidase 2)
- ddo-3 (D-aspartate oxidase 3)
- decr-1.1 (putative oxidoreductase F53C11.3)
- decr-1.2 (putative 2,4-dienoyl-CoA reductase decr-1.2)
- decr-1.3 (putative 2,4-dienoyl-CoA reductase 3)
- dhs-28 (Ketoreductase domain-containing protein)
- ech-1.1 (Trifunctional enzyme subunit alpha, mitochondrial)
- ech-1.2 (Trifunctional enzyme subunit alpha, mitochondrial)
- ech-4 (Delta(3),Delta(2)-enoyl-CoA isomerase)
- ech-5 (Enoyl-CoA hydratase, mitochondrial)
- ech-6 (putative enoyl-CoA hydratase, mitochondrial)
- ech-7 (putative enoyl-CoA hydratase, mitochondrial)
- ech-8 (Enoyl-CoA Hydratase)
- ech-9 (Enoyl-CoA Hydratase)
- etfa-1 (putative electron transfer flavoprotein subunit alpha, mitochondrial)
- etfb-1 (Electron transfer flavoprotein subunit beta)
- F08F3.4 (L-threonine 3-dehydrogenase, mitochondrial)
- F13G3.7 (SLC (SoLute Carrier) homolog)
- F25E2.3 (Acyl-CoA thioesterase II)
- F32D8.12 (D-lactate dehydrogenase (cytochrome))
- F42G2.7 (Phytanoyl-CoA dioxygenase;phytanoyl-CoA dioxygenase)
- F54C8.1 (putative 3-hydroxyacyl-CoA dehydrogenase F54C8.1)
- F54D5.7 (putative glutaryl-CoA dehydrogenase, mitochondrial)
- F58A6.1 (Delta(3,5)-Delta(2,4)-dienoyl-CoA isomerase, mitochondrial)
- F59B2.3 (N-acetylglucosamine-6-phosphate deacetylase)
- faah-1 (Fatty acid amide hydrolase 1)
- faah-2 (fatty acid amide hydrolase)
- faah-3 (Amidase domain-containing protein)
- faah-4 (Monoglyceride lipase faah-4)
- faah-5 (Amidase domain-containing protein)
- faah-6 (Amidase domain-containing protein)
- fah-1 (Fumarylacetoacetase)
- gcsh-1 (Glycine cleavage system H protein)
- gcsh-2 (Glycine cleavage system H protein)
- gcst-1 (Aminomethyltransferase)
- gdh-1 (Glutamate dehydrogenase)
- gldc-1 (Glycine cleavage system P protein)
- glna-1 (glutaminase)
- glna-2 (Putative glutaminase 2;glutaminase)
- glna-3 (Putative glutaminase 3)
- got-2.1 (Aspartate aminotransferase)
- got-2.2 (Aspartate aminotransferase)
- gst-42 (putative maleylacetoacetate isomerase)
- gst-43 (maleylacetoacetate isomerase)
- gta-1 (putative 4-aminobutyrate aminotransferase, mitochondrial)
- haao-1 (3-hydroxyanthranilate 3,4-dioxygenase)
- hacd-1 (3-hydroxyacyl-CoA dehydrogenase)
- hach-1 (3-hydroxyisobutyryl-CoA hydrolase, mitochondrial)
- hadb-1 (putative 3-ketoacyl-CoA thiolase)
- haly-1 (Histidine ammonia-lyase)
- hgo-1 (Homogentisate 1,2-dioxygenase)
- hpd-1 (4-hydroxyphenylpyruvate dioxygenase)
- ivd-1 (Isovaleryl-CoA dehydrogenase, mitochondrial)
- kmo-1 (Kynurenine 3-monooxygenase)
- kynu-1 (Kynureninase)
- ldh-1 (L-lactate dehydrogenase)
- lpin-1 (LNS2/PITP domain-containing protein)
- M04B2.4 (FAD-dependent oxidoreductase domain-containing protein 1)
- maoc-1 (MaoC-like domain-containing protein)
- mccc-1 (Methylcrotonoyl-CoA carboxylase subunit alpha, mitochondrial)
- mccc-2 (putative methylcrotonoyl-CoA carboxylase beta chain, mitochondrial)
- nhr-10 (Nuclear hormone receptor family member nhr-10)
- nhr-68 (NR LBD domain-containing protein;Nuclear hormone receptor family member nhr-68)
- oatr-1 (putative ornithine aminotransferase, mitochondrial)
- pah-1 (Phenylalanine-4-hydroxylase)
- pccb-1 (Propionyl-CoA carboxylase beta chain, mitochondrial)
- phyh-1 (phytanoyl-CoA dioxygenase)
- pmp-1 (ABC transporter domain-containing protein)
- pmp-2 (Peroxisomal Membrane Protein related)
- pmp-3 (ATP-binding cassette sub-family D member 4)
- pmp-4 (ABC transporter domain-containing protein)
- pmp-5 (ABC transmembrane type-1 domain-containing protein;ABC transporter domain-containing protein)
- prdh-1 (Proline dehydrogenase 1, mitochondrial)
- R102.4 (Aromatic amino acid beta-eliminating lyase/threonine aldolase domain-containing protein;Beta_elim_lyase domain-containing protein)
- srdh-1 (L-serine deaminase)
- T03F6.3 (Glucosamine-6-phosphate deaminase)
- T09B4.8 (Alanine--glyoxylate aminotransferase 2, mitochondrial)
- T25B9.1 (Aminotransferase class I/classII large domain-containing protein)
- T26C12.1 (2-hydroxyacyl-CoA lyase 2)
- tatn-1 (Tyrosine aminotransferase)
- tdo-2 (Tryptophan 2,3-dioxygenase)
- uroc-1 (putative urocanate hydratase)
- Y25C1A.13 (Delta(3,5)-Delta(2,4)-dienoyl-CoA isomerase, mitochondrial)
- Y43C5B.3 (SLC (SoLute Carrier) homolog)
- Y44A6D.5 (Branched-chain-amino-acid aminotransferase)
- Y51H7C.9 (Serine racemase)
- Y53G8B.1 (maleylacetoacetate isomerase)
- Y71G12B.10 (hydroxymethylglutaryl-CoA lyase)
- Y87G2A.2 (Acyl-coenzyme A thioesterase 8)
- ZK550.6 (putative phytanoyl-CoA dioxygenase)

Identifier: GO:0046395
Synonyms: carboxylic acid breakdown; carboxylic acid catabolism; carboxylic acid degradation
Parent terms: is a carboxylic acid metabolic process; is a small molecule catabolic process
Child terms with annotated genes: sulfur amino acid catabolic process (1); aromatic amino acid catabolic process (19); branched-chain amino acid catabolic process (14); N-acetylneuraminate catabolic process (2); dicarboxylic acid catabolic process (5); monocarboxylic acid catabolic process (77); proteinogenic amino acid catabolic process (56); non-proteinogenic amino acid catabolic process (6)
